Organism: Canis lupus familiaris
Source: Gene Ontology annotations
Aspect: molecular function
Evidence codes: IBA biological aspect of ancestor; IEA electronic annotation

Genes annotated directly (4):
- ERCC6L (ERCC excision repair 6 like, spindle assembly checkpoint helicase): enables, IBA; IEA
- HLTF (helicase like transcription factor): enables, IEA
- RAD54B (RAD54 homolog B): enables, IBA; IEA
- RAD54L (RAD54 like): enables, IBA; IEA

GO term: DNA translocase activity
Generation of movement along a single- or double-stranded DNA molecule, driven by ATP hydrolysis.
Identifier: GO:0015616
Parent terms: is a ATP-dependent activity, acting on DNA
